# catalytic step 2 spliceosome

Organism: Canis lupus familiaris
Source: Gene Ontology annotations
Aspect: cellular component
Evidence codes: IBA biological aspect of ancestor; IEA electronic annotation

A spliceosomal complex that contains three snRNPs, including U5, bound to a splicing intermediate in which the first catalytic cleavage of the 5' splice site has occurred. The precise subunit composition differs significantly from that of the catalytic step 1, or activated, spliceosome, and includes many proteins in addition to those found in the associated snRNPs.

Genes annotated directly (3):
- A0A8I3MYH2: part of, IBA
- A0A8I3NPH2: part of, IBA
- SNRPD2 (small nuclear ribonucleoprotein D2 polypeptide): part of, IBA

Genes annotated directly: part of, IBA; IEA (51):
- A0A8I3MFT5
- A0A8I3MGC6
- A0A8I3MRI2
- A0A8I3N1C0
- A0A8I3N3I9
- A0A8I3N8H4
- A0A8I3NI14
- A0A8I3NP67
- A0A8I3NQJ9
- A0A8I3P431
- A0A8I3PE01
- A0A8I3PTV3
- A0A8I3Q5I9
- A0A8I3Q794
- A0A8I3RR07
- A0A8I3RXL1
- A0A8I3S472
- AQR (aquarius intron-binding spliceosomal factor)
- BCAS2 (BCAS2 pre-mRNA processing factor)
- CWC15 (CWC15 spliceosome associated protein homolog)
- CWC22 (CWC22 spliceosome associated protein homolog)
- DDX23 (DEAD-box helicase 23)
- DHX16 (DEAH-box helicase 16)
- DHX35 (DEAH-box helicase 35)
- DHX8 (DEAH-box helicase 8)
- EIF4A3 (eukaryotic translation initiation factor 4A3)
- ESS2 (ess-2 splicing factor homolog)
- FRG1 (FSHD region gene 1)
- HNRNPA2B1 (heterogeneous nuclear ribonucleoprotein A2/B1)
- ISY1 (ISY1 spliceosome associated protein)
- LOC111098242 (small nuclear ribonucleoprotein G-like)
- LOC119866566 (heterogeneous nuclear ribonucleoprotein A3)
- LOC119874304 (heterogeneous nuclear ribonucleoprotein A1-like)
- LOC119881680 (heterogeneous nuclear ribonucleoprotein A3)
- LOC478184 (pre-mRNA-splicing factor SYF2)
- LSM3 (LSM3 homolog, U6 small nuclear RNA and mRNA degradation associated)
- PLRG1 (pleiotropic regulator 1)
- PNN (pinin, desmosome associated protein)
- PPIL1 (peptidylprolyl isomerase like 1)
- PPIL2 (peptidylprolyl isomerase like 2)
- PPIL3 (peptidylprolyl isomerase like 3)
- PRPF6 (pre-mRNA processing factor 6)
- PRPF8 (pre-mRNA processing factor 8)
- RBM44 (RNA binding motif protein 44)
- RBMX2 (RNA binding motif protein X-linked 2)
- SF3A1 (splicing factor 3a subunit 1)
- SF3A2 (splicing factor 3a subunit 2)
- SF3B2 (splicing factor 3b subunit 2)
- SNRPB (small nuclear ribonucleoprotein polypeptides B and B1)
- WDR83 (WD repeat domain 83)
- ZCCHC8 (zinc finger CCHC-type containing 8)

Genes annotated directly: part of, IEA (44):
- A0A8I3N2X6
- A0A8I3N326
- A0A8I3P4C0
- A0A8I3PHV7
- A0A8I3PWT6
- A0A8I3Q0S2
- A0A8I3S358
- CACTIN (cactin, spliceosome C complex subunit)
- CDC40 (cell division cycle 40)
- CDC5L (cell division cycle 5 like)
- CRNKL1 (crooked neck pre-mRNA splicing factor 1)
- CWC27 (CWC27 spliceosome associated cyclophilin)
- DDX5 (DEAD-box helicase 5)
- DHX38 (DEAH-box helicase 38)
- EFTUD2 (elongation factor Tu GTP binding domain containing 2)
- GPATCH1 (G-patch domain containing 1)
- HNRNPA1 (heterogeneous nuclear ribonucleoprotein A1)
- HNRNPF (heterogeneous nuclear ribonucleoprotein F)
- HNRNPH1 (heterogeneous nuclear ribonucleoprotein H1)
- HNRNPK (heterogeneous nuclear ribonucleoprotein K)
- HNRNPR (heterogeneous nuclear ribonucleoprotein R)
- ILF2 (interleukin enhancer binding factor 2)
- LOC100684393 (small nuclear ribonucleoprotein-associated proteins B and B')
- LSM2 (LSM2 homolog, U6 small nuclear RNA and mRNA degradation associated)
- LSM7 (LSM7 homolog, U6 small nuclear RNA and mRNA degradation associated)
- MAGOH (mago homolog, exon junction complex subunit)
- MAGOHB (mago homolog B, exon junction complex subunit)
- MTREX (Mtr4 exosome RNA helicase)
- NRDE2 (NRDE-2, necessary for RNA interference, domain containing)
- PPWD1 (peptidylprolyl isomerase domain and WD repeat containing 1)
- PUF60 (poly(U) binding splicing factor 60)
- RBM22 (RNA binding motif protein 22)
- RBM8A (RNA binding motif protein 8A)
- SART1 (spliceosome associated factor 1, recruiter of U4/U6.U5 tri-snRNP)
- SF3B1 (splicing factor 3b subunit 1)
- SF3B3 (splicing factor 3b subunit 3)
- SLU7 (SLU7 homolog, splicing factor)
- SNRNP40 (small nuclear ribonucleoprotein U5 subunit 40)
- SNRPF (small nuclear ribonucleoprotein polypeptide F)
- SNRPG (small nuclear ribonucleoprotein polypeptide G)
- SRRM1 (serine and arginine repetitive matrix 1)
- SYNCRIP (synaptotagmin binding cytoplasmic RNA interacting protein)
- TFIP11 (tuftelin interacting protein 11)
- XAB2 (XPA binding protein 2)

Further genes annotated to more specific terms (13):
- A0A8I3PSY8
- ARMC7 (armadillo repeat containing 7)
- BUD13 (BUD13 homolog)
- CASC3 (CASC3 exon junction complex subunit)
- LOC119874741 (splicing factor 3B subunit 6)
- LOC611221 (protein FAM32A-like)
- NKAP (NFKB activating protein)
- PRKRIP1 (PRKR interacting protein 1)
- RBM48 (RNA binding motif protein 48)
- SCNM1 (sodium channel modifier 1)
- SF3B4 (splicing factor 3b subunit 4)
- SF3B5 (splicing factor 3b subunit 5)
- SNIP1 (Smad nuclear interacting protein 1)

Identifier: GO:0071013
Parent terms: is a spliceosomal complex; is a catalytic complex
Child terms with annotated genes: U2-type catalytic step 2 spliceosome (22); U12-type catalytic step 2 spliceosome (23)
